Organism: Rattus norvegicus
Source: Rat Genome Database disease ontology annotations
Evidence codes: ISO sequence orthology

Genes annotated directly (5):
- Aip (AHR interacting HSP90 co-chaperone): ISO from CTD; ISO from ClinVar PMID:24050928
- Gnai2 (G protein subunit alpha i2): ISO from ClinVar
- Usp8 (ubiquitin specific peptidase 8): ISO from OMIM; ISO from CTD PMID:25485838; ISO from ClinVar PMID:25741868
- Bmp4 (bone morphogenetic protein 4): ISO from CTD PMID:16195406
- Avpr1b (arginine vasopressin receptor 1B): ISO PMID:23884782

Disease: ACTH-secreting pituitary adenoma
A functioning pituitary adenoma that characterized by excess cortisol a primary cause of Cushing's syndrome.
Identifier: DOID:7004
Synonyms: ACTH Producing Pituitary Adenoma; ACTH-producing pituitary adenomas; ACTH-Secreting Pituitary Adenomas; Corticotroph Adenoma; Corticotroph Adenomas; corticotropinoma
Parent terms: is a functioning pituitary adenoma
